microRNA: mmu-miR-103-1-5p
Species: Mus musculus
Database: DIANA-TarBase v9

Targets supported by HITS-CLIP (3):
- Ndfip2 (Nedd4 family interacting protein 2)
- Terf1 (telomeric repeat binding factor 1)
- Tln1 (talin 1)
